Organism: Macaca mulatta
Source: Gene Ontology annotations
Aspect: molecular function
Evidence codes: IEA electronic annotation

Genes annotated directly (1):
- GLUD1: enables, IEA

GO term: L-glutamate dehydrogenase [NAD(P)+] activity
Catalysis of the reaction: L-glutamate + NAD(P)+ + H2O = 2-oxoglutarate + NH4+ + NAD(P)H + H+.
Identifier: GO:0004353
Synonyms: L-glutamate:NAD(P)+ oxidoreductase (deaminating)
Parent terms: is a amino-acid dehydrogenase [NAD(P)+] activity
Child terms with annotated genes: L-glutamate dehydrogenase (NAD+) activity (1)
